Set: PMC7876150-41419 2021 3436 MOESM23 ESM.xlsx-HER2-Ensembl Gene ID ERBB2
Species: Homo sapiens
Database: Enrichr library Rummagene kinases
Study: PMC7876150
Set type: gene sets mined from supplementary tables of open-access papers
Resource: https://rummagene.com/

Genes (1646):
AAAS, AACS, AARSD1, ABCC10, ABCD4, ABCE1, ABHD11, ABHD6, ABHD8, ABITRAM, ABTB1, ACAA1, ACADM, ACBD3, ACD, ACER3, ACOT8, ACP1, ACP2, ACP6, ACSF2, ACSL3, ACSL4, ACSS1, ACSS2,
ACTN4, ACTR1A, ADAM15, ADAM8, ADAT1, ADAT3, ADGRG1, ADPGK, ADRM1, AFG3L2, AFMID, AFTPH, AGA, AGAP1, AGAP3, AGR2, AIF1, AK4, AK4P3, AKAP11, AKAP8L, AKAP9, AKIP1, AKR1E2, ALDH3B1,
ALDOA, ALG3, ALG9, ALOX12, ALPK1, ALYREF, AMDHD2, ANAPC10, ANAPC11, ANGEL2, ANGPT2, ANKLE2, ANKMY1, ANKRD11, ANKRD13A, ANKRD37, ANKS3, ANO1, ANP32A, ANP32CP, ANTKMT, ANXA11, ANXA6, AOC3, AOPEP,
AP1G2, AP1S2, AP2M1, AP2S1, AP4M1, APAF1, APH1A, APLP2, APMAP, APP, APTX, ARAP3, ARFGAP1, ARFGAP2, ARHGAP17, ARHGAP4, ARHGAP9, ARHGEF1, ARHGEF2, ARHGEF7, ARID5B, ARMC1, ARMC10, ARMC8, ARMCX2,
ARMCX5, ARRB2, ARVCF, ASB16, ASCC1, ASCC2, ASH2L, ASPH, ATG12, ATG5, ATL2, ATOX1, ATP2B1, ATP2C2, ATP5F1B, ATP5MC1, ATP5MC2, ATP5MG, ATP5MGL, ATP5MJ, ATP5PD, ATP6V0D1, ATP6V1D, ATP9B, ATXN2L,
AUH, AUP1, AUTS2, AXIN1, AZGP1, B3GALNT1, B4GALT1, BANP, BAZ2A, BBS2, BCAP29, BCAR3, BCL2L12, BCL2L13, BCL6, BCS1L, BECN1, BICDL1, BIN1, BIRC2, BLTP1, BMF, BMI1, BOLA3, BPTF,
BRD7, BRD8, BRI3, BSCL2, BSPRY, BUD23, BUD31, C2, CABIN1, CACFD1, CACNA1C, CACNB3, CADPS2, CALD1, CALM1, CALM2, CALM3, CAMTA1, CANT1, CAPN10, CAPN13, CAPRIN2, CAPZB, CARD14, CARD19,
CARHSP1, CASK, CASP7, CAST, CAV2, CBX3, CCAR1, CCDC126, CCDC142, CCDC160, CCDC186, CCDC25, CCDC57, CCDC90B, CCDC91, CCDC92, CCM2, CCNC, CCND3, CCNDBP1, CCNF, CCNI, CCNK, CCNY, CCP110,
CCT4, CCT5, CCT7, CD151, CD164, CD300A, CD44, CD47, CD48, CD55, CD74, CD81, CD99L2, CDC27, CDC42BPB, CDC42BPG, CDC42SE1, CDC45, CDCA3, CDH11, CDH24, CDIPT, CDK1, CDK4, CDK5RAP1,
CDPF1, CDR2, CEACAM1, CEACAM5, CEACAM6, CEACAM7, CEBPZ, CEMIP2, CENPA, CENPE, CENPS, CENPS-CORT, CEP170, CEP250, CEP57, CEP89, CERS5, CERT1, CFAP263, CFAP68, CFL1, CHAF1A, CHCHD5, CHCHD7, CHD4,
CHFR, CHPF2, CHURC1-FNTB, CIAO1, CIITA, CKAP2, CKLF, CLBA1, CLCC1, CLDN12, CLDND1, CLEC7A, CLK1, CLK2, CLK3, CLK4, CLN3, CMC2, CMIP, CMTM3, CMTR1, CNDP2, CNIH1, CNNM2, CNOT4,
CNTRL, COL12A1, COL15A1, COL16A1, COL5A1, COL6A3, COMMD3, COMMD3-BMI1, COMMD4, COMMD7, COPB1, COPE, COPS7B, COPZ1, COQ4, COQ6, COQ9, CORO1A, COX17, CPNE1, CPSF1, CPSF7, CPTP, CRAT, CREM,
CRIP2, CRLS1, CRTC2, CRYL1, CRYZL1, CSAD, CSDE1, CSF1, CSK, CSTF2, CTAGE1, CTAGE15, CTAGE4, CTAGE6, CTAGE8, CTAGE9, CTBP1, CTBS, CTC1, CTDP1, CTDSP1, CTNND1, CTSH, CUEDC1, CUL3,
CUTA, CUX1, CYB561, CYB561A3, CYB5R2, CYBB, CYBC1, CYLD, DALRD3, DAP3, DAZAP1, DAZAP2, DCAF17, DCAF8, DCLRE1C, DCN, DCST1, DCTN1, DCXR, DDB1, DDR1, DDRGK1, DDX1, DDX11, DDX11L8,
DDX12P, DDX27, DDX39B, DDX6, DECR1, DEDD2, DENND2B, DENND2D, DENND4C, DENND5A, DERL2, DGUOK, DHPS, DHRS3, DHRS4, DHRS4L1, DHRS4L2, DHTKD1, DHX32, DHX35, DHX40, DLAT, DLGAP5, DMXL1, DNAAF2,
DNAJB2, DNAJC19, DNM1L, DNPEP, DOCK9, DOK2, DPAGT1, DPCD, DPH7, DPM1, DPM2, DPP7, DPYD, DRAM2, DSE, DSTN, DTNB, DTYMK, DUSP6, EBF4, EDEM1, EEF1AKMT3, EEFSEC, EEIG1, EFCAB14,
EFNA1, EFS, EGLN1, EHBP1, EI24, EIF1, EIF2D, EIF4A2, EIF4G2, EIF6, ELAVL1, ELF1, ELF4, ELMO2, ELOC, ELOVL5, EMC10, EMC8, EMILIN1, EML2, EMP1, EMP2, EMSY, ENAH, ENC1,
ENDOV, ENKD1, ENTPD6, ENTPD7, ENTR1, ENTREP3, ENY2, EPB41L3, EPC1, EPN1, EPN3, EPS15L1, ERBB2, ERGIC3, ERP27, ESAM, ESCO1, ESYT2, EWSR1, EXO1, EXOC1, EXOC7, EXOSC7, F3, FAAP20,
FADS2, FAHD2A, FAHD2B, FAM111A, FAM120B, FAM13B, FAM174B, FAM3A, FAM53C, FANK1, FARS2, FASTK, FASTKD4, FAXC, FBH1, FBLN1, FBRS, FBRSL1, FBXL6, FBXO32, FBXO7, FBXW11, FCGRT, FCMR, FDPS,
FGGY, FKBP11, FKBP8, FLI1, FLII, FLNA, FLOT1, FLOT2, FMNL3, FNBP1, FNIP1, FNIP2, FNTB, FOXA1, FOXP3, FOXRED1, FRA10AC1, FRG1, FRMD4B, FRYL, FUBP3, FUNDC1, FUZ, FXYD3, G6PC3,
GABARAP, GAK, GALE, GALK2, GALNT6, GALNT7, GALT, GANAB, GAPVD1, GART, GAS2L1, GAS6, GAS7, GATA3, GATAD2A, GATD1, GBP1, GBP2, GBP3, GCN1, GEMIN2, GET1, GFUS, GGA2, GGA3,
GGT5, GHRL, GINS3, GKAP1, GLB1L, GLE1, GLIPR1, GLIS2, GLMP, GLOD4, GLT8D1, GLUD1, GLUD2, GMIP, GNB1, GOLGA4, GOLGB1, GOLIM4, GOLPH3L, GORASP2, GPBP1, GPBP1L1, GPC2, GPCPD1, GPD1L,
GPR137, GPR137B, GPS1, GPS2, GPX4, GRB10, GRK2, GRSF1, GSK3B, GSN, GSR, GSTZ1, GTF2H2, GTF2H2C, GTF2H2C_2, GTF2H3, GTF2I, GTPBP10, GTPBP8, GUCD1, GUF1, GUK1, GULP1, GUSB, GYG1,
HAUS4, HBS1L, HCLS1, HDAC10, HDAC2, HDAC3, HDAC8, HDDC2, HDHD5, HEMK1, HEMK2, HENMT1, HERC3, HEXA, HIF1A, HIRA, HIRIP3, HLA-DMB, HLA-DOA, HLA-DQA1, HLA-DQA2, HLA-DRB1, HLA-DRB3, HLA-DRB4, HLA-DRB5,
HM13, HMGCL, HMGCS1, HMGN3, HMGXB3, HNRNPD, HNRNPF, HNRNPH3, HOXB3, HOXC6, HP1BP3, HPS1, HSCB, HSD17B4, HSD3B7, HSF1, HSP90B1, HSP90B2P, HSPA9, HSPE1, HUWE1, HYAL3, ICA1, ICMT, IDH2,
IDH3A, IDS, IFFO2, IFI44, IFI44L, IFRD1, IFT122, IFT140, IFT20, IFT80, IKBKB, IL17RC, IL17RE, IMMP1L, IMMT, IMPDH1, INIP, INO80C, INO80E, INPP5K, INSIG1, INTS12, INTS14, INTS9, IQANK1,
IRAK1, IRF1, IRF3, IRF9, ITGB1BP1, ITGB4, ITM2C, ITPR1, JADE2, JMJD4, JMJD7-PLA2G4B, JOSD1, JPT1, KALRN, KAT8, KDM6A, KDSR, KIAA0586, KIAA0753, KIAA1217, KIAA1671, KIF13A, KIF1C, KIN, KLC1,
KLHDC3, KLHDC8B, KLHL12, KLHL2, KLHL20, KMT2D, KNOP1, KRABD5, KTN1, KYNU, LAMP1, LAMTOR1, LARP4, LARP4B, LAS1L, LCLAT1, LDLRAD4, LENG8, LGALS8, LGALS9, LGALS9B, LGALS9C, LGMN, LILRA1, LILRA2,
LILRA3, LILRA4, LILRA6, LILRB1, LILRB2, LILRB5, LIMCH1, LMBR1L, LOXL2, LPIN1, LRCH4, LRIG1, LRMDA, LRP5, LRRC23, LRRC27, LRRC28, LRRC32, LRRFIP1, LRRFIP2, LSM1, LSM14B, LSM4, LTA4H, LTB4R,
LTBP2, LTBR, LUC7L, LYRM1, LYRM4, LYRM7, LZTR1, M6PR, MACROH2A1, MAD1L1, MAGI1, MAN2B1, MAN2C1, MANBAL, MAOB, MAP1S, MAP3K4, MAP3K7, MAP4, MAP4K2, MAP4K3, MAP4K4, MAPK10, MAPK13, MAPK3,
MAPK8, MAPRE2, MARF1, MARK2, MATR3, MBD1, MBD2, MBIP, MBNL1, MBNL2, MBOAT7, MCAT, MCCC1, MCF2L, MCL1, MCM9, MCUR1, MED15, MED16, MED17, MEGF6, MEIS1, MELK, MELTF, MEST,
METTL13, METTL3, METTL5, METTL6, METTL8, MFAP3, MFAP5, MFF, MFGE8, MFN2, MFSD1, MFSD6, MGAT1, MGLL, MGST1, MGST3, MIA2, MIF4GD, MINDY1, MIOS, MITD1, MIX23, MKI67, MKS1, MLEC,
MLH3, MLX, MMAB, MMS19, MNDA, MOB1A, MOB2, MOK, MON1A, MOSMO, MOSPD1, MPC2, MPHOSPH6, MPHOSPH9, MPI, MPND, MPST, MPV17, MPZL1, MPZL3, MR1, MRI1, MRNIP, MROH1, MRPL43,
MRPL48, MRPL55, MRPS15, MRPS18C, MRPS25, MRPS31, MRPS33, MRPS5, MRTFA, MSTO1, MTARC1, MTARC2, MTCH2, MTDH, MTERF4, MTFR1, MTHFSD, MTMR14, MTMR2, MTMR6, MTRES1, MTSS2, MTURN, MTUS1, MTX2,
MVB12A, MXD3, MXRA7, MYB, MYBBP1A, MYCBP2, MYDGF, MYL6, MYLIP, MYO15B, MZT2A, MZT2B, N4BP1, NAA11, NAA60, NAAA, NADK, NAGK, NAGLU, NAP1L1, NAP1L4, NAPA, NAPEPLD, NARS1, NAT10,
NAXD, NBEAL2, NBN, NCDN, NCOA2, NCOR1, NCOR2, NCSTN, NDEL1, NDRG1, NDRG2, NDRG3, NDST1, NDUFA3, NDUFA8, NDUFAF5, NDUFAF6, NDUFB5, NDUFB9, NDUFV1, NEDD1, NEIL1, NELFCD, NFE2L1, NFE2L3,
NFIA, NFIB, NFIC, NFRKB, NHSL1, NIBAN2, NID1, NIP7, NIPAL2, NIT2, NLN, NLRC5, NMRK1, NOC4L, NOL3, NONO, NOP14, NOP16, NOP53, NOTCH3, NPLOC4, NPRL2, NQO1, NR2C2AP, NRP1,
NSMCE1, NSUN2, NT5C, NTAQ1, NTMT1, NUBP2, NUDT1, NUMA1, NUMB, NUP155, NUP42, NUP54, NUP58, NUP85, OAZ1, OCIAD2, ODF2, OGDH, OGFOD1, OPA1, OPN3, ORC3, ORMDL2, OS9, OSBP,
OSBP2, OSBPL2, OSBPL8, OSBPL9, OXCT1, OXR1, OXSM, P4HA2, P4HB, PABPC1, PABPC3, PACSIN2, PAK4, PALLD, PARP12, PARP6, PARP8, PATJ, PATL1, PAXX, PBX1, PCBD1, PCGF5, PCGF6, PCK2,
PCNA, PCNP, PCTP, PDCD2, PDCD7, PDHA1, PDLIM3, PDLIM7, PDP1, PDXDC1, PDXDC2P, PDZD11, PDZD2, PEA15, PEDS1, PEDS1-UBE2V1, PELO, PEPD, PEX1, PEX11A, PEX19, PEX2, PEX26, PFDN5, PFKFB3,
PGAP3, PGAP6, PGF, PGLS, PHF1, PHF12, PHF14, PHF20, PHF3, PHKB, PHLDB1, PHLDB2, PHTF2, PHYH, PHYHD1, PI4KB, PIGG, PIGN, PIGP, PIH1D1, PIK3IP1, PIK3R1, PIKFYVE, PIN4, PIP4K2A,
PIP4K2B, PIP4K2C, PISD, PKIB, PKN1, PLA2G4B, PLAGL1, PLAT, PLCB4, PLD3, PLEKHA2, PLEKHA7, PLEKHG2, PLK3, PLOD1, PLOD2, PLPP4, PLSCR1, PLXDC1, PLXNC1, PLXND1, PML, PMM2, PMPCA, PMVK,
PNKP, PODN, PODNL1, POGK, POGLUT3, POLB, POLDIP3, POLL, POLR2H, PON2, POP4, PPA2, PPFIBP2, PPHLN1, PPM1A, PPOX, PPP1R12A, PPP1R13B, PPP1R14B, PPP1R16A, PPP1R2, PPP1R2B, PPP1R2P1, PPP1R35, PPP2R1B,
PPP2R5D, PPP3CA, PPP4C, PPP4R3B, PPP5C, PPP6R2, PPP6R3, PPRC1, PQBP1, PRDM2, PREB, PRELID2, PRKACA, PRKAG1, PRKD3, PRMT1, PRMT2, PRORP, PRPF40A, PRPSAP2, PRR13, PRR3, PRRC2C, PRRT1, PRRT3,
PRRX1, PRSS23, PRSS8, PRUNE1, PRXL2C, PSG1, PSG3, PSG4, PSG6, PSG7, PSG8, PSG9, PSMA1, PSMB3, PSMC5, PSMD13, PSMD6, PSME3, PSPC1, PSPH, PTBP1, PTGES3L-AARSD1, PTGR1, PTK6, PTP4A2,
PTPA, PTPMT1, PTPRM, PTS, PTTG1IP, PUM1, PVR, PWWP3A, PXN, PXYLP1, PYHIN1, QRICH1, QTRT2, RAB10, RAB11A, RAB18, RAB1A, RAB28, RAB2A, RABEP1, RABGAP1L, RABGEF1, RABGGTB, RABL2A, RABL2B,
RACK1, RAD1, RAD51B, RAD51D, RAF1, RALA, RALGPS2, RALY, RAMAC, RAMACL, RANBP3, RAP1B, RAP1BL, RAP1GAP, RAPGEF1, RASA4, RASA4B, RASEF, RASSF7, RBBP6, RBBP8, RBCK1, RBM12B, RBM15, RBM19,
RBM3, RBM38, RBM47, RBM5, RBM6, RC3H2, RCC1, RCC1L, RCN1, RCOR3, RDH11, RDX, RECQL, RELB, REPS1, RERE, RETREG3, RETSAT, REXO2, REXO4, RFC1, RFFL, RFXANK, RGS14, RHOA,
RHOBTB1, RHOT1, RIN2, RIN3, RMDN1, RNASET2, RND3, RNF115, RNF14, RNF149, RNF213, RNF220, RNH1, RNPEP, RO60, RPL18A, RPP30, RPP40, RPS2, RPS3A, RPS6KB2, RPUSD1, RPUSD3, RRAGD, RSU1,
RTKN, RTN3, RTN4, RUBCN, RUNX2, RWDD3, RYK, S100A14, S100A4, SACM1L, SAE1, SAFB2, SAMD4B, SAMD9L, SARAF, SCAMP3, SCG5, SCRIB, SCRN2, SCYL3, SDF2, SDHAF2, SEC24C, SEC31A, SEC61A2,
SECISBP2L, SEMA3C, SENP5, SENP7, SEPTIN9, SERF2, SERINC1, SERINC2, SERPING1, SETD2, SETD3, SETD5, SETDB1, SEZ6L2, SF1, SF3A3, SFXN5, SGMS1, SH2D4A, SH3BP4, SH3D19, SH3GLB2, SHARPIN, SHKBP1, SIDT1,
SIGIRR, SIK3, SIKE1, SIPA1, SIRAL2, SIRT3, SLC12A4, SLC12A8, SLC15A3, SLC15A4, SLC16A2, SLC24A1, SLC25A13, SLC29A3, SLC2A10, SLC2A9, SLC33A1, SLC33A2, SLC35A1, SLC35A2, SLC35A3, SLC35B3, SLC35E4, SLC35G2, SLC37A1,
SLC37A2, SLC37A4, SLC38A2, SLC39A13, SLC3A2, SLC43A1, SLC44A2, SLC45A4, SLC5A6, SLC67A1, SLC67A2, SLC6A6, SLC75A1, SLC9A8, SLC9B2, SLC9D1, SLFN5, SLK, SLTM, SMARCD2, SMC2, SMIM29, SMIM7, SMPDL3A, SMUG1,
SMURF1, SMYD3, SNRPA1, SNRPN, SNURF, SNX16, SNX19, SORBS2, SP2, SPAG1, SPAG9, SPATS2L, SPDEF, SPINK8, SPINT2, SPNS1, SPRED2, SPTBN1, SRA1, SRCAP, SRCIN1, SRP72, SRPK2, SRSF1, SRSF7,
SSBP3, SSH1, ST3GAL3, ST6GAL1, ST6GALNAC2, STARD3NL, STARD5, STK16, STK40, STN1, STOML1, STRBP, STRIP1, STRN3, STT3A, STX16, SUB1, SUCLG2, SULT1A1, SULT1A2, SULT1A3, SULT1A4, SUMF1, SUMF2, SUMO2,
SUN1, SURF4, SUV39H2, SWAP70, SYNE2, SYNRG, SYTL1, SYTL2, SYTL3, TACC1, TADA2A, TAF1C, TAF1D, TAFAZZIN, TAMM41, TANK, TARS2, TATDN3, TAX1BP1, TBC1D1, TBC1D14, TBC1D17, TBC1D5, TBC1D9B, TBCD,
TBL1XR1, TCEAL8, TCF12, TCF3, TCF7L2, TDP1, TEDC1, TESK2, TEX10, TEX2, TEX30, TFAP2A, TFDP1, TFDP3, TGFBR1, THBS3, THOC3, THOC5, TIMM50, TIMM8B, TIMM9, TINAGL1, TINF2, TJP3, TLE1,
TLE2, TLE5, TLR4, TM2D1, TM4SF1, TM7SF3, TMBIM4, TMC5, TMC6, TMCO4, TMED3, TMEM106B, TMEM11, TMEM116, TMEM134, TMEM135, TMEM147, TMEM14B, TMEM14C, TMEM14DP, TMEM14EP, TMEM150A, TMEM161A, TMEM161B, TMEM165,
TMEM167A, TMEM175, TMEM177, TMEM185A, TMEM220, TMEM25, TMEM259, TMEM260, TMEM45A, TMEM45B, TMEM53, TMEM59, TMEM64, TMEM68, TMX2, TMX3, TNC, TNFSF12, TNFSF12-TNFSF13, TNIK, TNS2, TONSL, TOP1, TP53I11, TP53I13,
TPCN1, TPGS2, TPM1, TPRA1, TRA2A, TRAF3IP3, TRAF7, TRAM1, TRAP1, TRAPPC3, TREM2, TRIM14, TRIM16, TRIM16L, TRIM3, TRIM35, TRIM65, TRIP12, TRIP4, TRIT1, TRMO, TRMT1, TRMU, TRPM2, TRPS1,
TRPT1, TSC2, TSEN15, TSLIG1, TSLIG3C, TSN, TSPAN15, TSSC4, TSTD1, TTC3, TTI1, TTI2, TTLL11, TTLL3, TUBA4A, TUBB6, TUBD1, TVP23B, TVP23C, TVP23C-CDRT4, TWIST2, TWNK, TXNDC11, TXNL4A, TXNRD1,
TYK2, TYMP, TYMS, U2AF1L4, UACA, UBA7, UBAP2, UBE2B, UBE2C, UBE2H, UBE2J2, UBE2L6, UBE2Q2, UBL7, UBTF, UBXN1, UCHL5, UCP2, UFC1, UFD1, UGCG, UGP2, UQCR11, USP21, USP25,
USP28, USP33, USP53, USP54, USPL1, UTP4, UTP6, VAPB, VAV3, VCAN, VILL, VIPR1, VMP1, VPS13A, VPS13D, VPS35L, VPS37C, VPS72, VRK3, VSIG10, VWF, WASH2P, WASH3P, WASH4P, WASH6P,
WASHC1, WASHC2A, WASHC2C, WDR19, WDR27, WDR41, WDR45, WDR6, WDR74, WIPI1, WIZ, WNK1, WRAP73, WSB1, XPNPEP1, XRRA1, YAF2, YBEY, YBX1, YIF1B, YIPF3, YIPF6, YTHDC1, YTHDC2, YWHAQ,
ZBTB24, ZBTB35, ZBTB43, ZC3H11A, ZC3H11B, ZC3H7A, ZCCHC8, ZDHHC16, ZDHHC24, ZEB1, ZEB2, ZFAND2B, ZFAND5, ZFAND6, ZFP30, ZFP64, ZFYVE21, ZHX1, ZKSCAN3, ZKSCAN4, ZNF124, ZNF136, ZNF219, ZNF263, ZNF266,
ZNF267, ZNF317, ZNF326, ZNF394, ZNF397, ZNF426, ZNF557, ZNF558, ZNF561, ZNF562, ZNF618, ZNF638, ZNF644, ZNF670, ZNF687, ZNF786, ZNF821, ZNF836, ZNF841, ZNF880, ZSCAN25
